Marie type ataxia
Homo sapiens, Enrichr library Rare Diseases AutoRIF ARCHS4 Predictions

Set type: genes associated with a disease
Resource: https://amp.pharm.mssm.edu/geneshot/

Genes (200):
ABCA2, ABCD1, ABR, ACAP3, ACIN1, ADIPOR2, AGAP3, AGPAT3, AKT1, AKT1S1, ALDH4A1, AMDHD2, ANAPC2, ANKRD52, AP3D1, ARFGAP1, ARHGEF11, ARHGEF2, ATP2A2, ATXN2L, ATXN7L3, BAG6, BCL2L2, BLTP2, BOK,
BSG, BTBD2, CABIN1, CAMTA2, CARM1, CARNS1, CCAR2, CD81, CDC42BPB, CDK18, CENPB, CHERP, CHMP4B, CIC, CLASRP, CLCN7, CLPTM1, CLUH, CMTR1, DCAF15, DGKZ, DHX38, DLST, DNAJB2, DNAJC5,
DNM2, DOT1L, DVL1, EIF4G1, ERF, FLII, FOXO4, GAK, GAS7, GBF1, GCN1, GIT1, GLUD1, GRINA, GSK3A, GTF3C1, HCFC1, HCN2, HDLBP, HIRA, HNRNPUL1, HTT, HUWE1, IGF2R, IGSF8,
ILRUN, INF2, INPPL1, INTS1, IQSEC1, ISY1-RAB43, ITPK1, KCTD2, KDM5C, KHSRP, KIF1C, KLF16, LAMP1, LONP1, LRP1, MAN2C1, MAP4, MAP7D1, MAPK8IP3, MAPKAPK2, MCM3AP, MGAT1, MINK1, MOGS, MPRIP,
MYO18A, MYO9B, NACC1, NACC2, NAGLU, NCOR2, NDST1, NELFB, NEURL4, NFE2L1, NOMO1, NOP9, NPLOC4, NUCB1, OGDH, OGFR, PC, PCNX3, PDXK, PHRF1, PI4KA, PIP5K1C, PKD1, PKD1P1, PLEKHM2,
POLR2A, POM121, PPARD, PPP1R12C, PPP1R9B, PPP3R1, PPP6R1, PPP6R2, PRKACA, PRPF19, PRPF8, PRR12, PRRC2A, PTPA, PTPN23, RAB35, RALGDS, RANGAP1, RAPGEF1, REXO1, RP11-958N24.1, RPTOR, RXRA, SBF1, SBNO2,
SCAF1, SDF4, SEC16A, SENP3, SEPTIN9, SETD1A, SIN3B, SIRPA, SKI, SLC12A4, SLC4A2, SMG5, SNRNP70, SPTAN1, SRCAP, SRRM2, SUN2, SUPT6H, SYMPK, TAOK2, TBC1D9B, TEF, TFE3, TLN1, TMEM127,
TMEM259, TMEM63B, TOM1, TOM1L2, TPCN1, TRAPPC10, TRIP10, TRRAP, U2AF2, UBR4, UPF1, USF2, USP19, WDR81, WDTC1, WNK1, XAB2, ZBTB47, ZC3H7B, ZCCHC24, ZDHHC5, ZMIZ2, ZNF592, ZNF865, ZSWIM8
